# ZNF766 (zinc finger protein 766)

Organism: Homo sapiens
Source: ChEA3 tissue library, heart
Content: genes co-expressed with the factor in samples of this tissue

Co-expressed genes (300):
DNAH2, CELP, ORC6, GPR26, CTD-2290P7.1, CYP2F1, OR2J2, RP11-603J24.7, RP11-57K17.1, HAVCR1, BTC, AACS, CLEC7A, CH17-64J14.4, LCP1, ZNF582, ZNF30, PUS7, ZNF528, RAD51D, INTS4, PGBD4, ZNF646, ASB6, EIF2AK4,
RHOT1, SLC15A2, ARNT2, AP5S1, ATP9B, GABRB3, CLDN4, RPS6KB1, KLHL42, CEP68, MPST, SRRT, FADS3, CARM1, PSMA2, SEL1L, LETM1, AC024560.3, TRMT44, FYCO1, SPTB, MTND1P10, LRRK1, IFT22, RIMKLA,
ZNF555, TRIM73, AC069368.3, LPAL2, MLKL, ELMOD3, FUT6, FAM131A, RP11-10G12.2, RP13-644M16.4, RP11-618I10.4, OR10J8P, RP4-675G8.3, MAGEA11, PHOX2B, RP11-561N12.6, ATP6V0CP1, RP11-546B8.3, ZNF679, CTB-23I7.3, NPM1P24, MSNP1, ARHGAP42P5, USP17L6P, RP11-570L14.1,
PSG11, ARL5C, RP11-339A11.1, PTH2R, ZNF157, WTAPP1, STK32A, PDZD9, NDST4, WBP2NL, CEACAM22P, RUNDC3A, CDC20B, OR51E2, H2BC26, RP11-80H5.5, STMND1, ZNF626, AC004813.1, PRAM1, RP11-480I12.9, GPR63, ACTR3C, SIRPB1, ATAD3C,
MARVELD3, C10orf67, SFTPB, RP11-551L14.4, SDSL, HCAR1, SPDYE3, BRME1, PSPN, LA16C-431H6.6, TTL, HENMT1, CARF, TNFAIP8, RP11-849H4.2, GPR65, LRRC69, LILRA2, TMEM52B, POU2AF1, ACOX1, ALKBH2, MYO5C, NPHS2, ZSCAN2,
PALB2, ZNF468, ETNK2, OGFR, ZNF8, FCGR2A, UNKL, MISO1, FRS3, SLC39A4, RPE, IFT56, SLC1A6, CSF3R, PSMG4, AFG2A, SLC4A1, ZNHIT3, DEMA1, HUS1, NARF, AHI1, PIK3CD, ZNF264, ZBTB7B,
ANKRD42, GNE, ZNF200, SLC25A23, SCLY, IRAK1BP1, GCC2, BMERB1, SPN, TVP23C, CAMK1, SEH1L, ZNF767P, FBXL20, NANS, PSMA6, PEX26, RNASET2, NKAP, NGLY1, RP11-10O17.1, CDAN1, SNX11, AP4S1, DDX23,
OSBPL10, ZNF813, GATAD1, FHIP1A, CCDC66, CERS5, TROAP, MKNK1, RPAIN, XPNPEP3, GIMAP1, ATPAF2, TSLIG1, NOL11, ITGB2, UNC80, MOSPD2, PPP1R26P4, VGLL4, DTX4, COX11, PARP8, RAB32, GNAI3, MTG2,
SEMA6B, KAT14, ARHGAP22, DPPA4, CCNB3P1, POMT2, SPRYD4, ZCCHC8, SNCA, MEGF9, ZNF471, ZNF808, AVL9, RSBN1L, SMIM7, MRTO4, HDDC3, FKBP11, ARHGAP28, WDR73, LSM7, WDR90, CHMP1B, MKRN1, HLA-F,
CYB561A3, CDC5L, MX1, LRCH3, NXN, COL12A1, NEDD4, GAREM1, COQ5, TLNRD1, CCDC12, ADPGK, EHBP1L1, PM20D2, TMEM41B, FLYWCH1, TEN1, MTAP, NLK, ZNF506, IPO11, TESC, C19orf12, UBE2J2, PCNX4,
TP53INP1, RBM8A, MVD, RPS6KB2, TANGO2, SPC25, IER5, BLOC1S6, COTL1, ARHGEF6, BICC1, RBM5, KIAA0930, FIBP, RP11-428G5.1, RP11-1008M1.1, RP6-166C19.14, PSMB7P1, MTND1P4, RP11-428G5.6, RP11-435I10.6, RP4-593A12.1, CTD-2027G2.1, RP1-66C13.1, TOMM22P6,
OR7E97P, RP11-548K12.9, RP11-688D15.2, AC079907.1, OR51F3P, RP11-428G5.4, AP006294.2, CTC-311G1.2, AC002127.2, ATP5F1AP4, RP11-701P16.3, RP11-362A1.2, OR51A6P, RP5-1106H14.1, LIN28AP2, SFTPA3P, RPL12P46, OR52E6, OR10R1P, RP11-185H22.1, DEFB108C, USP17L12, XXBAC-BPG118E17.10, RFC5P1, USP17L21
